# adherens junction assembly

Organism: Danio rerio
Source: FishEnrichr library Phenotype GeneRIF Predicted zscore
Set type: genes predicted for the term from their co-expression with genes already linked to it

Genes (66):
- wnt5b (wingless-type MMTV integration site family, member 5b)
- plxnb2a.1 (plexin b2a, tandem duplicate 1)
- amotl2a (angiomotin like 2a)
- smo (smoothened, frizzled class receptor)
- ephb4b (eph receptor B4b)
- cav1 (caveolin 1)
- gpc4 (glypican 4)
- dld (deltaD)
- vclb (vinculin b)
- myo18ab (myosin XVIIIA b)
- akap12b (A-kinase anchoring protein 12b)
- flt1 (fms related receptor tyrosine kinase 1)
- ephb4a (eph receptor B4a)
- dtnba (dystrobrevin, beta a)
- enc3 (ectodermal-neural cortex 3)
- myo1cb (myosin Ic, paralog b)
- plod1a (procollagen-lysine, 2-oxoglutarate 5-dioxygenase 1a)
- tie1 (tyrosine kinase with immunoglobulin-like and EGF-like domains 1)
- flii (FLII actin remodeling protein)
- myh10 (myosin, heavy chain 10, non-muscle)
- ptch2 (patched 2)
- ehd1b (EH domain containing 1b)
- kdr (kinase insert domain receptor (a type III receptor tyrosine kinase))
- sulf1 (sulfatase 1)
- rab11a (RAB11a, member RAS oncogene family)
- wls (Wnt ligand secretion mediator)
- net1 (neuroepithelial cell transforming 1)
- fgfr1a (fibroblast growth factor receptor 1a)
- adgra2 (adhesion G protein-coupled receptor A2)
- vangl2 (VANGL planar cell polarity protein 2)
- col18a1a (collagen type XVIII alpha 1 chain a)
- krt8 (keratin 8)
- itga5 (integrin subunit alpha 5)
- heg1 (heart development protein with EGF like domains 1)
- aspm (assembly factor for spindle microtubules)
- lamb1a (laminin subunit beta 1a)
- dock1 (dedicator of cytokinesis 1)
- ctnna1 (catenin alpha 1)
- gata5 (GATA binding protein 5)
- fbn3 (fibrillin 3)
- lfng (LFNG O-fucosylpeptide 3-beta-N-acetylglucosaminyltransferase)
- yap1 (Yes1 associated transcriptional regulator)
- zeb1b (zinc finger E-box binding homeobox 1b)
- cemip2 (cell migration inducing hyaluronidase 2)
- notch1b (notch receptor 1b)
- igf2bp1 (insulin like growth factor 2 mRNA binding protein 1)
- mcamb (melanoma cell adhesion molecule b)
- akt2 (AKT serine/threonine kinase 2)
- frem1b (Fras1 related extracellular matrix 1b)
- lama5 (laminin subunit alpha 5)
- sox18 (SRY-box transcription factor 18)
- tbx20 (T-box transcription factor 20)
- gas6 (growth arrest specific 6)
- kdrl (kinase insert domain receptor like)
- trpv4 (transient receptor potential cation channel, subfamily V, member 4)
- rock2a (rho-associated, coiled-coil containing protein kinase 2a)
- ajuba (ajuba LIM protein)
- dlc (deltaC)
- arf1 (ARF GTPase 1)
- flncb (filamin C, gamma b (actin binding protein 280))
- nrarpa (NOTCH regulated ankyrin repeat protein a)
- ror2 (receptor tyrosine kinase-like orphan receptor 2)
- dusp6 (dual specificity phosphatase 6)
- pard6gb (par-6 family cell polarity regulator gamma b)
- jam3b (junctional adhesion molecule 3b)
- gspt1l (G1 to S phase transition 1, like)
